Organism: Arabidopsis thaliana
Source: Gene Ontology annotations
Aspect: biological process
Evidence codes: IBA biological aspect of ancestor

Genes annotated directly (1):
- POLD3 (DNA-directed DNA polymerase): involved in, IBA

GO term: DNA synthesis involved in UV-damage excision repair
Any DNA synthesis that is involved in UV-damage excision repair.
Identifier: GO:1904161
Synonyms: DNA synthesis involved in UV-damaged DNA endonuclease-dependent excision repair; DNA synthesis involved in UVDE-dependent excision repair; DNA synthesis involved in UVER
Parent terms: is a DNA synthesis involved in DNA repair; part of UV-damage excision repair
